# glucose 6-phosphate:inorganic phosphate antiporter activity (GO:0061513)

Organism: Homo sapiens
Source: miEAA, GO Annotations indirect mature

microRNAs (62):
- hsa-miR-1250-3p
- hsa-miR-1272
- hsa-miR-1304-3p
- hsa-miR-1305
- hsa-miR-1322
- hsa-miR-136-5p
- hsa-miR-142-3p
- hsa-miR-181a-5p
- hsa-miR-181b-2-3p
- hsa-miR-181b-3p
- hsa-miR-1910-3p
- hsa-miR-193b-3p
- hsa-miR-1972
- hsa-miR-19a-3p
- hsa-miR-19b-3p
- hsa-miR-205-3p
- hsa-miR-211-3p
- hsa-miR-222-3p
- hsa-miR-2467-3p
- hsa-miR-3065-3p
- hsa-miR-3123
- hsa-miR-3134
- hsa-miR-3156-5p
- hsa-miR-3197
- hsa-miR-32-5p
- hsa-miR-323a-5p
- hsa-miR-335-5p
- hsa-miR-3682-3p
- hsa-miR-383-3p
- hsa-miR-3922-5p
- hsa-miR-3925-5p
- hsa-miR-4286
- hsa-miR-4291
- hsa-miR-4329
- hsa-miR-4420
- hsa-miR-4502
- hsa-miR-4514
- hsa-miR-4534
- hsa-miR-4645-5p
- hsa-miR-4673
- hsa-miR-4687-3p
- hsa-miR-4692
- hsa-miR-4695-5p
- hsa-miR-4786-5p
- hsa-miR-483-3p
- hsa-miR-498-5p
- hsa-miR-541-3p
- hsa-miR-561-5p
- hsa-miR-584-3p
- hsa-miR-6511a-5p
- hsa-miR-6794-3p
- hsa-miR-6847-5p
- hsa-miR-6849-3p
- hsa-miR-6871-3p
- hsa-miR-6872-3p
- hsa-miR-769-5p
- hsa-miR-7845-5p
- hsa-miR-7974
- hsa-miR-8082
- hsa-miR-876-3p
- hsa-miR-92a-3p
- hsa-miR-92b-3p
